Organism: Gallus gallus
Source: Gene Ontology annotations
Aspect: biological process
Evidence codes: IBA biological aspect of ancestor; IEA electronic annotation; ISS sequence or structural similarity

Genes annotated directly (6):
- VASP (vasodilator-stimulated phosphoprotein): involved in, IBA; IEA
- TENM1 (teneurin transmembrane protein 1): involved in, ISS
- ARF6 (ADP ribosylation factor 6): involved in, ISS; IEA
- BAIAP2L1 (BAI1 associated protein 2 like 1): involved in, IBA; IEA
- CDC42EP2 (CDC42 effector protein 2): involved in, IBA; IEA
- CTTN (cortactin): involved in, IEA; ISS

Genes annotated directly: involved in, IBA (6):
BAIAP2, BAIAP2L2, C15orf62, CDC42EP1, CDC42EP3, CDC42EP4

Genes annotated directly: involved in, IEA (14):
- BAG4 (BAG cochaperone 4)
- CARMIL1 (capping protein regulator and myosin 1 linker 1)
- CRACD (capping protein inhibiting regulator of actin dynamics)
- FCHSD1 (FCH and double SH3 domains 1)
- FCHSD2 (FCH and double SH3 domains 2)
- FER (fer (fps/fes related) tyrosine kinase)
- LMOD1 (leiomodin 1)
- LMOD2 (leiomodin 2)
- NCK1 (NCK adaptor protein 1)
- NCKAP1 (NCK associated protein 1)
- NCKAP1L (NCK associated protein 1 like)
- PFN2 (profilin 2)
- PRKCE (protein kinase C epsilon)
- PTK2B (protein tyrosine kinase 2 beta)

Further genes annotated to more specific terms (1):
- RLTPR (RGD motif, leucine rich repeats, tropomodulin domain and proline-rich containing)

GO term: positive regulation of actin filament polymerization
Any process that activates or increases the frequency, rate or extent of actin polymerization.
Identifier: GO:0030838
Synonyms: positive regulation of actin polymerization; up regulation of actin filament polymerization; up-regulation of actin filament polymerization; upregulation of actin filament polymerization
Parent terms: is a regulation of actin filament polymerization; is a positive regulation of protein polymerization; is a positive regulation of cytoskeleton organization; is a positive regulation of supramolecular fiber organization
Regulates: positively regulates actin filament polymerization
Child terms with annotated genes: negative regulation of barbed-end actin filament capping (3)
